Organism: Homo sapiens
Source: Enrichr library DisGeNET
Set type: genes associated with a disease
Resource: https://www.disgenet.org

Genes (28):
- AKR1B1 (aldo-keto reductase family 1 member B)
- ANXA1 (annexin A1)
- BRCA2 (BRCA2 DNA repair associated)
- CAT (catalase)
- CCK (cholecystokinin)
- CCL11 (C-C motif chemokine ligand 11)
- CRYAA (crystallin alpha A)
- CRYBA4 (crystallin beta A4)
- CRYGA (crystallin gamma A)
- CRYGD (crystallin gamma D)
- CTH (cystathionine gamma-lyase)
- DNASE2B (deoxyribonuclease 2 beta)
- FDFT1 (farnesyl-diphosphate farnesyltransferase 1)
- G6PD (glucose-6-phosphate dehydrogenase)
- GCLC (glutamate-cysteine ligase catalytic subunit)
- GJA3 (gap junction protein alpha 3)
- GJA8 (gap junction protein alpha 8)
- GPX1 (glutathione peroxidase 1)
- GSR (glutathione-disulfide reductase)
- IL18 (interleukin 18)
- LIM2 (lens intrinsic membrane protein 2)
- MAP2K1 (mitogen-activated protein kinase kinase 1)
- NR3C1 (nuclear receptor subfamily 3 group C member 1)
- PAX6 (paired box 6)
- SLC2A3 (solute carrier family 2 member 3)
- SLC9A1 (solute carrier family 9 member A1)
- SORD (sorbitol dehydrogenase)
- XDH (xanthine dehydrogenase)

Gene set: Other cataract
